Organism: Canis lupus familiaris
Source: Gene Ontology annotations
Aspect: biological process
Evidence codes: IBA biological aspect of ancestor; IEA electronic annotation

Genes annotated directly (2):
- FGA (fibrinogen alpha chain): involved in, IBA; IEA
- FGG (fibrinogen gamma chain): involved in, IBA; IEA

Genes annotated directly: involved in, IEA (9):
LCK FGL1 SKAP1 IL1B TNF FGL2 BMP7 ANGPTL6 FGB

GO term: positive regulation of heterotypic cell-cell adhesion
Any process that activates or increases the frequency, rate, or extent of heterotypic cell-cell adhesion.
Identifier: GO:0034116
Parent terms: is a positive regulation of cell-cell adhesion; is a regulation of heterotypic cell-cell adhesion
Regulates: positively regulates heterotypic cell-cell adhesion
